# negative regulation of humoral immune response mediated by circulating immunoglobulin

Organism: Bos taurus
Source: Gene Ontology annotations
Aspect: biological process
Evidence codes: IEA electronic annotation

Any process that stops, prevents, or reduces the frequency, rate, or extent of a humoral immune response mediated by circulating immunoglobulin.

Genes annotated directly (1):
- FOXJ1 (forkhead box J1): involved in, IEA

Further genes annotated to more specific terms (3):
- C4BPA (complement component 4 binding protein alpha)
- CD46 (CD46 molecule)
- LOC616002 (membrane cofactor protein)

Identifier: GO:0002924
Synonyms: down regulation of humoral immune response mediated by circulating immunoglobulin; down-regulation of humoral immune response mediated by circulating immunoglobulin; downregulation of humoral immune response mediated by circulating immunoglobulin
Parent terms: is a negative regulation of immunoglobulin mediated immune response; is a negative regulation of humoral immune response; is a regulation of humoral immune response mediated by circulating immunoglobulin
Regulates: negatively regulates humoral immune response mediated by circulating immunoglobulin
Child terms with annotated genes: negative regulation of complement activation, classical pathway (3)
